Disease: SPOAN syndrome
Species: Caenorhabditis elegans
Database: Alliance of Genome Resources disease annotations
Description: A neurodegenerative disease characterized by spastic paraplegia, axonal neuropathy, dysarthria, acoustic startle, and congenital optical atrophy and that has material basis in homozygous mutation in the KLC2 gene on chromosome 11q13.2.
Identifier: DOID:0060491
Synonyms: KLC2-RELATED CONDITION; spastic paraplegia, optic atrophy, and neuropathy; spastic paraplegia, optic atrophy, and neuropathy syndrome; spastic paraplegia, optic atropy, and neuropathy; spastic paraplegia, optic atropy, and neuropathy syndrome
Parent terms: is a autosomal recessive disease; is a syndrome; is a motor peripheral neuropathy; is a optic atrophy; is a paraplegia
Evidence codes: IEA electronic annotation

Associated genes (1):
- klc-2 (Kinesin light chain): implicated via orthology, IEA based on KLC2 (Hsa)
